GO term: regulation of heart rate
Species: Xenopus laevis
Database: Gene Ontology annotations
Description: Any process that modulates the frequency or rate of heart contraction.
Identifier: GO:0002027
Synonyms: cardiac chronotropy; regulation of heart contraction rate; regulation of rate of heart contraction
Parent terms: is a regulation of heart contraction; is a regulation of biological quality
Aspect: biological process
Evidence codes: IEA electronic annotation

Genes annotated directly (2):
- scn5a.L (sodium channel, voltage gated, type V alpha subunit L homeolog): acts upstream of or within, IEA
- scn5a.S (sodium channel, voltage gated, type V alpha subunit S homeolog): acts upstream of or within, IEA
